Disease: Polypoidal choroidal vasculopathy
Species: Homo sapiens
Database: DisGeNET, all sources
UMLS: C1504336
Class: Disease or Syndrome

Score 0.1 to 0.3 (6):
AMD1, AMD1P2, CFH, HTRA1, VEGFA, ARMS2

Score below 0.1, mostly text-mined (50):
CETP, PLXNA2, ELN, CFB, SERPINF1, SERPING1, C2, SKIC2, ABCG1, C20orf181, ABCA1, CD36, ITGAM, LPL, TLR3, NELFE, ANGPT2, APOE, C3, COL1A2, COL8A1, CRP, CX3CR1, FN1, FPR1,
CFI, IL1B, IL10, LIPC, LOXL1, MMP9, CD200, MYP2, NCAM1, PGF, SOD2, SRPK2, TIMP3, VEGFB, HERPUD1, TOMM40, FGD6, KMT2E, PNPLA2, CIAO3, DCLRE1B, IL33, IGFN1, GDF6, CCR2
